Mouse 123 DG
Mus musculus, Enrichr library Allen Brain Atlas 10x scRNA 2021

Set type: marker genes of a cell type
Resource: https://portal.brain-map.org/

Up-regulated or higher (101):
Acsl4, Alkbh6, Ankrd6, Arl14ep, Arxes1, Btbd3, C2cd2l, Ca12, Celf3, Cep112, Cpeb4, Csdc2, Ctdspl2, Dcun1d5, Dgkd, Efcab8, Epb41l4b, Drc3, Fam171a1, Fam193a, Fermt2, Foxn2, Gfra1, Gm17202, Gm19710,
GM26518, GM26804, Gm26916, Gm37240, Gm42439, Gm42477, Gm8186, Gprin1, H2bc27, Hdac7, Htr4, Ino80d, Itgav, Kat6b, Kbtbd11, Kcna4, Kcnk1, Kcnrg, Kdm6a, Lin7c, Lsm7, Lyst, Mbd2, Mettl9, Mgat3,
Mindy3, Mrpl33, Mrpl48, Ndufa1, Nefm, Nt5dc3, Odf2, Pak6, Pard3, Parp6, Pcdh11x, Pcdh8, Pcsk1, Pdzd2, Phip, Plekha2, Plekhg5, Plpp4, Ppfia2, Prpf38b, Prpf39, Prpf40a, Ptpro, Rab40b, Rab8b,
Rassf8, Rbm5, Rfx3, Ripk2, Rlf, Sdhaf1, Selenos, Sfswap, Sgce, Sgsm2, Sil1, Slc29a4, Slitrk1, Smad3, Sox11, Spata6l, Srxn1, Suz12, Tle1, Tmod1, Trpm3, Ube2d1, Usp2, Usp47, Vldlr,
Zng1

Down-regulated or lower (50):
- Mapk8 (mitogen-activated protein kinase 8)
- Ppp2r2b (protein phosphatase 2, regulatory subunit B, beta)
- Ramac (RNA guanine-7 methyltransferase activating subunit)
- Chd5 (chromodomain helicase DNA binding protein 5)
- Neurod2 (neurogenic differentiation 2)
- Agbl4 (ATP/GTP binding protein-like 4)
- Dnm3 (dynamin 3)
- Dpp10 (dipeptidylpeptidase 10)
- Zcchc18 (zinc finger, CCHC domain containing 18)
- Syt4 (synaptotagmin IV)
- Hecw2 (HECT, C2 and WW domain containing E3 ubiquitin protein ligase 2)
- Khdrbs3 (KH domain containing, RNA binding, signal transduction associated 3)
- Scg5 (secretogranin V)
- Bend6 (BEN domain containing 6)
- Cacng2 (calcium channel, voltage-dependent, gamma subunit 2)
- Ntm (neurotrimin)
- Stmn2 (stathmin-like 2)
- Pak1 (p21 (RAC1) activated kinase 1)
- Gad1 (glutamate decarboxylase 1)
- Faim2 (Fas apoptotic inhibitory molecule 2)
- 2210408I21Rik (RIKEN cDNA 2210408I21 gene)
- Prkcb (protein kinase C, beta)
- Cyria (CYFIP related Rac1 interactor A)
- Polr2m (polymerase (RNA) II (DNA directed) polypeptide M)
- Ankrd12 (ankyrin repeat domain 12)
- Arln (allregulin)
- Atp9a (ATPase, class II, type 9A)
- Hcn1 (hyperpolarization activated cyclic nucleotide gated potassium channel 1)
- Prkcz (protein kinase C, zeta)
- Chl1 (cell adhesion molecule L1-like)
- Robo1 (roundabout guidance receptor 1)
- Tppp (tubulin polymerization promoting protein)
- Iqsec1 (IQ motif and Sec7 domain 1)
- Uchl1 (ubiquitin carboxy-terminal hydrolase L1)
- Serpini1 (serine (or cysteine) peptidase inhibitor, clade I, member 1)
- Ldlrad4 (low density lipoprotein receptor class A domain containing 4)
- Clstn3 (calsyntenin 3)
- Pip5k1c (phosphatidylinositol-4-phosphate 5-kinase, type 1 gamma)
- Dzank1 (double zinc ribbon and ankyrin repeat domains 1)
- Gabrg3 (gamma-aminobutyric acid type A receptor, subunit gamma 3)
- Nap1l5 (nucleosome assembly protein 1-like 5)
- Bcl11a (BCL11 transcription factor A)
- Hspa4l (heat shock protein 4 like)
- Rprml (reprimo-like)
- Prkn (parkin RBR E3 ubiquitin protein ligase)
- Etl4 (enhancer trap locus 4)
- B230209E15Rik (RIKEN cDNA B230209E15 gene)
- Asic2 (acid-sensing ion channel 2)
- Pde1a (phosphodiesterase 1A, calmodulin-dependent)
- Pdxp (pyridoxal (pyridoxine, vitamin B6) phosphatase)
